# PPT1

Organism: Homo sapiens
Source: miEAA, NPInter mature

microRNAs (38):
- hsa-miR-1178-3p
- hsa-miR-1244
- hsa-miR-1251-5p
- hsa-miR-138-1-3p
- hsa-miR-155-3p
- hsa-miR-15a-3p
- hsa-miR-15b-3p
- hsa-miR-15b-5p
- hsa-miR-16-1-3p
- hsa-miR-195-3p
- hsa-miR-218-1-3p
- hsa-miR-218-2-3p
- hsa-miR-22-3p
- hsa-miR-29a-3p
- hsa-miR-29b-2-5p
- hsa-miR-29c-3p
- hsa-miR-300
- hsa-miR-3065-3p
- hsa-miR-3148
- hsa-miR-3183
- hsa-miR-335-3p
- hsa-miR-339-5p
- hsa-miR-374b-3p
- hsa-miR-381-3p
- hsa-miR-424-3p
- hsa-miR-4293
- hsa-miR-4326
- hsa-miR-493-3p
- hsa-miR-497-3p
- hsa-miR-512-3p
- hsa-miR-513b-5p
- hsa-miR-513c-5p
- hsa-miR-515-3p
- hsa-miR-517-5p
- hsa-miR-519e-3p
- hsa-miR-548d-3p
- hsa-miR-584-5p
- hsa-miR-891b
